Organism: Mus musculus
Source: Enrichr library MGI Mammalian Phenotype Level 4 2024
Set type: genes associated with a phenotype
Resource: http://www.informatics.jax.org/

Genes (330):
Aars1, Abca2, Abca5, Abcb1b, Abcd2, Ache, Ackr3, Acp2, Acp6, Adam23, Adamts16, Afg3l2, Agl, Agrn, Agtpbp1, Aifm1, Alg12, Ank1, Ank3, Ankfn1, Ankfy1, Ap3b2, Ap3d1, Araf, Arsa,
Aspa, Ass1, Atf2, Atp1a3, Atp1b2, Atp2b1, Atp2b2, Atp7a, Atp7b, Atp8a2, Atrn, Atxn7, Bbs5, Bmi1, Bmp7, Brd7, Btd, C2ORF73, Ca8, Cacna1a, Cacna1g, Cacna2d2, Camk1, Camk4, Canx,
Cars2, Ccnb1, Cdh23, Cers1, Chp1, CHRFAM7A, Cib2, Cisd2, Clcn1, Clcn3, Clcn7, Cldn11, Cldn12, Clk1, Cln3, Clp1, Clpp, Clstn3, Cntnap1, Col13a1, Col9a2, Colq, Cpe, Ctnnb1, Ctsa,
Ctsf, Cttn, Cyb561, Cyp19a1, Cys1, Dab1, Dbnl, Ddc, Decr1, Degs1, Cit, Dhdds, Dhrs1, Dlg4, Dmd, Dnajc11, Dnal4, Dnm1, Dst, Dync1h1, Eaf1, Ect2, Eef1a2, Egr2, Egr3, Elmod1,
Elp2, Entpd1, Ercc2, Espn, Etnppl, F2, Faf1, Fbxo41, Fcgr2b, Fig4, Foxj3, Fuca1, Gabra1, Gabrb3, Gabrg2, Gal3st1, Galc, Gigyf2, Glb1, Glra1, Glrb, Gnao1, Gnas, Golga1, Grid2,
Grk5, Grm1, Hcn1, Hcn2, Hecw1, Herc2, Herc3, Hexb, Hip1, Hmbox1, Hmbs, Hoxc12, Hprt1, Hsd17b4, Htra2, Htt, Ikbkg, Ireb2, Itch, Itga11, Itga2, Jam3, Kantr, Kars1, Kcna1,
Kcna2, Kcnab2, Kcne1, Kcnj10, Kcnj6, Kcnma1, Kcnn2, Kcnq1, Kctd1, Kif14, Klhdc2, Knop1, Knstrn, Lama4, Lepr, Lif, Lipi, Lpin1, Lpin2, Lyst, Maf, Map1b, Mapt, Mdga2, Mecp2,
Mier1, MIR199A2, Mir34a, Mgat2, Mpz, Mag, Psap, Mtmr2, Mtmr9, Mybpc1, Mysm1, Nat8, Ndrg1, Ndufs4, Nedd4, Nefl, Neto2, Neu1, Nfia, Ngf, Ngfr, Nos1ap, Nova1, Npc1, Npc2,
Nphp3, Npr2, Nptn, Nrxn1, Nrxn2, Nsd3, Ntf5, Oca2, Opa1, Opa3, Otc, Patl1, Pax4, Pdgfra, Pi4k2a, Pitpna, Pla2g6, Plp1, Pomk, Pou3f1, Mbp, Primpol, Prkab1, Prnp, Psd3,
Ptpn9, Pts, Pura, Pmp22, Pyroxd1, Qki, Rab39b, Raf1, Rel, Reln, Rhbdl3, Rora, Rreb1, Rtraf, Sacs, Scarb2, Scn1a, Scn1b, Scn4b, Scn8a, Scyl1, Sele, Selenop, Selp, Sema3f,
Setmar, Sgf29, Sgms1, Sh3tc2, Shank1, Shisa7, Slc17a5, Slc25a12, Slc30a4, Slc5a5, Slc6a1, Slc6a5, Slc7a10, Slc7a7, Smc5, Smdt1, Smpd1, Snap25, Sod1, Sod2, Sox10, Spmap2l, Spr, Spred1, Sptbn2,
Sptbn4, Srrm3, Srrm4, Stim1, Stk3, Strada, Sult4a1, Sumf1, Syngap1, Synj1, Syt2, Tafa2, Tardbp, Tenm4, Tfap2b, Thrb, THUMPD3-AS1, Tk2, Tmem127, Tmem255b, Tor1a, Tpo, Tpp1, Trak1, Trib2,
Trim2, Trpm7, Ttbk1, Ttpa, Tubb4a, Twsg1, Ublcp1, Uchl1, Ugt8a, Unc5c, Usp14, Usp18, Vac14, Vapb, Vax2, Vdr, Vgf, Vps4a, Wasf1, Wdr45, Wdr81, Yju2, Zfp106, Zfp24, Zfp423,
Zfpl1, Zfyve26, Zmpste24, ZNF780A

Gene list: Tremors MP:0000745
